Lung_Chitale09_25genes_KRAS
Homo sapiens, GeneSigDB

Table 1b. KRAS expression profiles Top 25 genes shown; complete lists provided in Supplementary Table 5 [2]Note: for genes that were represented on these lists of the top 25 genes by more than one Affymetrix probe set (indicated by *)  only the top scoring probe set is shown; SWS  stratified Wilcoxon statistic with the sign of the statistic indicating either over- or underexpression; two-sided P-values calculated from a normal distribution; PAC886K2 indicates genomic clone containing EST corresponding to Affymetrix probe set 213685_at.

Tissue: Lung
Study organism: Human
Platform: affy_U133A
Source paper: PMID 19525976, Table1b1

Genes (21):
MRM2 MCL1 PPIE TRMT5 MALSU1 KRAS MAFF STK24 RHOB WASHC4 IGF2BP3 LANCL2 FOXRED2 SMPDL3A NXPH4 MED18 USP2 SNRPD3 DUSP6 RPL13A IVNS1ABP
